HP_IMPAIRED_ANTIGEN_SPECIFIC_RESPONSE
Homo sapiens, MSigDB 2026.2.Hs, Human Phenotype Ontology

Impaired antigen-specific response. An impaired immune response mediated by cells expressing specific receptors for antigen produced through a somatic diversification process, and allowing for an enhanced secondary response to subsequent exposures to the same antigen (immunological memory). []

Exact source: HP:0031404

Members (69):
ADA AICDA ALG12 ARHGEF1 B2M BTK CARD11 CARMIL2 CASP10 CASP8 CBLB CD19 CD247 CD70 CD79A CD81 COG6 CORO1A CR2 CTNNBL1 CTPS1 DCLRE1C DOCK2 FAS FASLG
HYOU1 ICOS IGHG2 IGKC IKBKG IKZF2 IL27RA IL2RA IRAK4 IRF2BP2 ITPR3 KNSTRN LCP2 LRBA MAGT1 MALT1 MAN2B2 NSMCE3 PGM3 PIK3CD PMM2 POLD1 PRKCD PTCRA RAC2
RAG1 RAG2 REL RFXANK RIPK1 RNF31 SASH3 SEC61A1 SHARPIN SLC35C1 SPINK5 TCF3 TNFRSF13B TNFRSF13C TNFRSF9 TOP2B TRAF3 WAS ZAP70
